Organism: Homo sapiens
Source: Harmonizome dataset HPO Gene-Disease Associations
Set type: phenotype
Association: gene-phenotype associations by mapping disease genes to disease phenotypes
Measurement: association by data aggregation

Genes (10):
BMPER, COL11A2, CSPP1, DDR2, DYNC2I2, FGFR2, IFT172, INPPL1, PEX1, TBX15

Gene set: bell-shaped thorax
The rib cage has the shape of a wide mouthed bell. That is, the superior portion of the rib cage is constricted, follwed by a convex region, and the inferior portion of the rib cage expands again to have a large diameter. (Human Phenotype Ontology, HP_0001591)
Link: http://compbio.charite.de/hpoweb/showterm?id=HP:0001591
